physical disorder
Rattus norvegicus, Rat Genome Database disease ontology annotations

A disease that has material basis in a genetic abnormality, error with embryonic development, infection or compromised intrauterine environment.

Identifier: DOID:0080015
Synonyms: congenital disorder
Parent terms: is a disease
Child terms with annotated genes: congenital hypothyroidism (65); congenital stationary night blindness (27); visceral heterotaxy (54); congenital adrenal insufficiency (1); congenital muscular dystrophy (52); orofacial cleft (283); congenital generalized lipodystrophy (9); severe congenital neutropenia (21); primary congenital glaucoma (8); congenital bile acid synthesis defect (6); congenital intrinsic factor deficiency (1); congenital adrenal hyperplasia (18); spondyloepiphyseal dysplasia with congenital joint dislocations (1); renal-hepatic-pancreatic dysplasia (2); congenital ptosis (9); omphalocele (3); agnathia-otocephaly complex (3); congenital stromal corneal dystrophy (1); lethal congenital contracture syndrome (12); congenital chylothorax (3); congenital hereditary endothelial dystrophy of cornea (1); autosomal recessive congenital ichthyosis (35); congenital central hypoventilation syndrome (8); T-cell immunodeficiency, congenital alopecia, and nail dystrophy (1); congenital diarrhea (15); neurocardiorenal malformation syndrome (1); immune dysregulation, neurodevelopmental defects, and colitis (1); neural tube defect (177); Compton-North congenital myopathy (1); congenital myopathy 4A (8); congenital fibrosis of the extraocular muscles (13); bladder exstrophy-epispadias-cloacal exstrophy complex (26); cleft palate-lateral synechia syndrome (1); multiple congenital anomalies-hypotonia-seizures syndrome (4); nonsyndromic congenital nail disorder (19); caudal regression syndrome (5); autosomal dominant congenital deafness with onychodystrophy (1); laryngomalacia (69); arthrogryposis multiplex congenita (118); lethal congenital glycogen storage disease of heart (1); congenital amegakaryocytic thrombocytopenia (2); developmental and epileptic encephalopathy 117 (1); congenital hypotrichosis with juvenile macular dystrophy (1); congenital mirror movement disorder (4); palmoplantar keratoderma and congenital alopecia 1 (1); congenital leptin deficiency (2); epidermolysis bullosa with congenital localized absence of skin and deformity of nails (1); large congenital melanocytic nevus (7); congenital contractural arachnodactyly (2); congenital sucrase-isomaltase deficiency (1); congenital lactase deficiency (1); cryptophthalmia (18); congenital bilateral absence of vas deferens (3); MLS syndrome (3); severe congenital encephalopathy due to MECP2 mutation (1); congenital megabladder (1); blepharophimosis (26); Klippel-Feil syndrome (8); imperforate anus (51); hypospadias (81)
Further genes annotated only to more specific terms: 2648
Evidence codes: ISS sequence or structural similarity

Genes annotated directly (1):
- Bmp4 (bone morphogenetic protein 4): ISS from MouseDO
